GO term: serine transport
Species: Sus scrofa
Database: Gene Ontology annotations
Description: The directed movement of L-serine, 2-amino-3-hydroxypropanoic acid, into, out of or within a cell, or between cells, by means of some agent such as a transporter or pore.
Identifier: GO:0032329
Parent terms: is a neutral amino acid transport; is a carboxylic acid transport; is a nitrogen compound transport
Child terms with annotated genes: L-serine transport (4); D-serine transmembrane transport (1); serine import across plasma membrane (1); serine import into mitochondrion (3)
Aspect: biological process
Evidence codes: IBA biological aspect of ancestor; IEA electronic annotation

Genes annotated directly (1):
- SLC38A5 (solute carrier family 38 member 5): involved in, IBA; IEA

Further genes annotated to more specific terms (5):
- SFXN1 (sideroflexin 1)
- SFXN2 (sideroflexin 2)
- SFXN3 (sideroflexin 3)
- SLC1A4 (solute carrier family 1 member 4)
- SLC7A10 (solute carrier family 7 member 10)
